Compound: TUNGSTEN
Species: Homo sapiens
Database: DSigDB
Evidence: text mining of abstracts

Genes named with it (6):
- MITF (melanocyte inducing transcription factor): PMID 23851576, 23968363, 24734629, 20352860, 24346949, 24905279
- RUNX2 (RUNX family transcription factor 2): PMID 22614408, 23126764, 22242517, 20697439, 21558660, 23130790
- WFS1 (wolframin ER transmembrane glycoprotein): PMID 20738327, 23531866, 23531866, 21602428, 21602428, 22781099
- CXCR1 (C-X-C motif chemokine receptor 1): PMID 20049692, 21699192, 23055438, 20110998, 20146477, 23421609
- XDH (xanthine dehydrogenase): PMID 22179442, 21637938, 22927383, 24500710, 23595682
- CYLD (CYLD lysine 63 deubiquitinase): PMID 23044698, 20720292, 24357361, 21344314, 20948926, 21449414
